Organism: Homo sapiens
Source: singleCellBase
Tissue: Skin

Markers, PMID 31836271 (25):
TMEM91 KRT79 ALOX15B PMVK THRSP ACSBG1 APOC1 CIDEA PGRMC1 FASN FDPS APMAP ACAT2 SRD5A1 HSD11B1 FADS1 ATP5MC3 ELOVL5 MSMO1 CYB5A MGST1 APOE FADS2 LY6E ECH1

Cell type: Adipocytes, Skin
Papers: Transcriptome landscape of myeloid cells in Human skin reveals diversity, rare populations and putative DC progenitors
